microRNA: hsa-miR-1
Species: Homo sapiens
Database: miRecords validated targets

Validated targets (113):
- ADAR (adenosine deaminase RNA specific): PMID 15685193
- ANKIB1 (ankyrin repeat and IBR domain containing 1): PMID 15685193
- ANKRD29 (ankyrin repeat domain 29): PMID 15685193
- ARCN1 (archain 1 coat protein complex I subunit delta): PMID 15685193
- ARF3 (ARF GTPase 3): PMID 15685193
- ARF4 (ARF GTPase 4): PMID 15685193
- ARHGAP29 (Rho GTPase activating protein 29): PMID 15685193
- ARHGEF18 (Rho/Rac guanine nucleotide exchange factor 18): PMID 15685193
- ATP6V1B2 (ATPase H+ transporting V1 subunit B2): PMID 20144220
- AXL (AXL receptor tyrosine kinase): PMID 15685193
- BCL2 (BCL2 apoptosis regulator): PMID 19506341
- BDNF (brain derived neurotrophic factor): PMID 14697198
- BLCAP (BLCAP apoptosis inducing factor): PMID 15685193
- C1orf56 (chromosome 1 open reading frame 56): PMID 15685193
- CAND1 (cullin associated and neddylation dissociated 1): PMID 15685193
- CAP1 (cyclase associated actin cytoskeleton regulatory protein 1): PMID 15685193
- CCSAP (centriole, cilia and spindle associated protein): PMID 15685193
- CDK14 (cyclin dependent kinase 14): PMID 15685193
- CERS2 (ceramide synthase 2): PMID 15685193
- CHST11 (carbohydrate sulfotransferase 11): PMID 15685193
- CHSY1 (chondroitin sulfate synthase 1): PMID 15685193
- CLCN3 (Cl-/H+ antiporter 3): PMID 15685193
- CNN3 (calponin 3): PMID 20144220
- CNOT6 (CCR4-NOT transcription complex subunit 6): PMID 15685193
- DDX5 (DEAD-box helicase 5): PMID 15685193
- DHX15 (DEAH-box helicase 15): PMID 15685193
- EML4 (EMAP like 4): PMID 15685193
- EPB41L4B (erythrocyte membrane protein band 4.1 like 4B): PMID 15685193
- FAM81A (family with sequence similarity 81 member A): PMID 15685193
- FBLN2 (fibulin 2): PMID 15685193
- FOXP1 (forkhead box P1): PMID 18818206
- G6PD (glucose-6-phosphate dehydrogenase): PMID 14697198
- GCFC2 (GC-rich sequence DNA-binding factor 2): PMID 15685193
- GCH1 (GTP cyclohydrolase 1): PMID 15685193
- GJA1 (gap junction protein alpha 1): PMID 17401374, 18155131
- GNPDA2 (glucosamine-6-phosphate deaminase 2): PMID 15685193
- H3-3B (H3.3 histone B): PMID 15685193
- H3C11 (H3 clustered histone 11): PMID 15685193
- H3C2 (H3 clustered histone 2): PMID 15685193
- HCN2 (hyperpolarization activated cyclic nucleotide gated potassium and sodium channel 2): PMID 18458081
- HCN4 (hyperpolarization activated cyclic nucleotide gated potassium channel 4): PMID 18458081
- HDAC4 (histone deacetylase 4): PMID 18818206
- HPS4 (HPS4 biogenesis of lysosomal organelles complex 3 subunit 2): PMID 15685193
- HSPA1A (heat shock protein family A (Hsp70) member 1A): PMID 17715156
- HSPD1 (heat shock protein family D (Hsp60) member 1): PMID 17715156
- IFT52 (intraflagellar transport 52): PMID 15685193
- INPP5F (inositol polyphosphate-5-phosphatase F): PMID 15685193
- IP6K2 (inositol hexakisphosphate kinase 2): PMID 15685193
- ISY1 (ISY1 spliceosome associated protein): PMID 15685193
- KCNE1 (potassium voltage-gated channel subfamily E regulatory subunit 1): PMID 17443681
- KCNJ2 (potassium inwardly rectifying channel subfamily J member 2): PMID 17401374
- KIF2A (kinesin family member 2A): PMID 15685193
- KLHL42 (kelch like family member 42): PMID 15685193
- LARP4 (La ribonucleoprotein 4): PMID 20144220
- LASP1 (LIM and SH3 protein 1): PMID 15685193
- LIN7C (lin-7 cell polarity scaffold C): PMID 15685193
- LOC220963: PMID 15685193
- LOC51685: PMID 15685193
- LRRC8A (leucine rich repeat containing 8 VRAC subunit A): PMID 15685193
- LZTFL1 (leucine zipper transcription factor like 1): PMID 15685193
- MET (MET proto-oncogene, receptor tyrosine kinase): PMID 18818206, 19710019
- MGC27345: PMID 15685193
- MMD (monocyte to macrophage differentiation associated): PMID 15685193
- MMP1 (matrix metallopeptidase 1): PMID 15685193
- MTMR12 (myotubularin related protein 12): PMID 15685193
- MTX1 (metaxin 1): PMID 15685193
- MXD4 (MAX dimerization protein 4): PMID 15685193
- NELFCD (negative elongation factor complex member C/D): PMID 15685193
- NETO2 (neuropilin and tolloid like 2): PMID 15685193
- OAT (ornithine aminotransferase): PMID 15685193
- OSBPL7 (oxysterol binding protein like 7): PMID 15685193
- PDCD4 (programmed cell death 4): PMID 15685193
- PGM2 (phosphoglucomutase 2): PMID 15685193
- PIM1 (Pim-1 proto-oncogene, serine/threonine kinase): PMID 18818206; PMID 21051663
- PLEKHB2 (pleckstrin homology domain containing B2): PMID 15685193
- PNP (purine nucleoside phosphorylase): PMID 15685193
- POGK (pogo transposable element derived with KRAB domain): PMID 15685193
- POLR2K (RNA polymerase II, I and III subunit K): PMID 15685193
- POM121 (POM121 transmembrane nucleoporin): PMID 15685193
- PREX1 (phosphatidylinositol-3,4,5-trisphosphate dependent Rac exchange factor 1): PMID 15685193
- PXYLP1 (2-phosphoxylose phosphatase 1): PMID 15685193
- RAB11FIP2 (RAB11 family interacting protein 2): PMID 15685193
- RABGAP1L (RAB GTPase activating protein 1 like): PMID 15685193
- RABL2A (RAB, member of RAS oncogene family like 2A): PMID 15685193
- RABL2B (RAB, member of RAS oncogene family like 2B): PMID 15685193
- RBM47 (RNA binding motif protein 47): PMID 15685193
- RNF138 (ring finger protein 138): PMID 15685193
- SDC4 (syndecan 4): PMID 15685193
- SERP1 (stress associated endoplasmic reticulum protein 1): PMID 15685193
- SERPINB5 (serpin family B member 5): PMID 15685193
- SH2D4A (SH2 domain containing 4A): PMID 15685193
- SHTN1 (shootin 1): PMID 15685193
- SLC25A30 (solute carrier family 25 member 30): PMID 15685193
- SLC44A1 (solute carrier family 44 member 1): PMID 15685193
- SPRING1 (SREBF pathway regulator in golgi 1): PMID 15685193
- SRSF9 (serine and arginine rich splicing factor 9): PMID 15685193
- SRXN1 (sulfiredoxin 1): PMID 15685193
- TAGLN2 (transgelin 2): PMID 15685193, 20144220
- TDP1 (tyrosyl-DNA phosphodiesterase 1): PMID 15685193
- TIMP3 (TIMP metallopeptidase inhibitor 3): PMID 15685193
- TLCD3A (TLC domain containing 3A): PMID 15685193
- TNS4 (tensin 4): PMID 15685193
- TPM4 (tropomyosin 4): PMID 15685193
- TRAPPC3 (trafficking protein particle complex subunit 3): PMID 15685193
- TRIM2 (tripartite motif containing 2): PMID 15685193
- TSPAN4 (tetraspanin 4): PMID 15685193
- TWF1 (twinfilin actin binding protein 1): PMID 15685193
- UHMK1 (U2AF homology motif kinase 1): PMID 15685193
- unknown: PMID 15685193
- UST (uronyl 2-sulfotransferase): PMID 15685193
- XPNPEP3 (X-prolyl aminopeptidase 3): PMID 15685193
- XPO6 (exportin 6): PMID 15685193
- ZNF264 (zinc finger protein 264): PMID 15685193
